Set: mmu-miR-712-5p
Species: Mus musculus
Database: Enrichr library miRTarBase 2017
Set type: experimentally supported targets of a microRNA
Resource: http://mirtarbase.mbc.nctu.edu.tw/

Genes (48):
Amy2b, Atp1a2, Bcat1, Bcl6, Cacnb4, Colec12, Dbt, Dcaf12l2, Dnal1, Eif2ak2, Elf4, Erg, F10, Fgf5, Fstl5, Gpr35, Hao1, Katnal1, Lhx5, Loxl2, Lpl, Msx2, Mylip, Nfib, Nol3,
Or10ad1, Pappa, Pcyt1b, Pgm2l1, Pigr, Prkag3, Prkce, Ptprn2, Rgs7bp, Rnf144a, Scfd2, Slc17a8, Gda, Slc35a1, Sox9, Tango6, Tbc1d5, Thrb, Tifab, Tmem130, Tnfsf15, Xpo7, Yme1l1
